Organism: Sus scrofa
Source: Gene Ontology annotations
Aspect: molecular function
Evidence codes: IEA electronic annotation

Genes annotated directly (2):
- APTX (aprataxin): enables, IEA
- PGP: enables, IEA

GO term: phosphoglycolate phosphatase activity
Catalysis of the reaction: 2-phosphoglycolate + H2O = glycolate + phosphate.
Identifier: GO:0008967
Parent terms: is a phosphatase activity
